# M15.10 Gene transcription

Organism: Homo sapiens
Source: BloodGen3 blood transcription modules
Method: co-expression across 16 blood transcriptome conditions

Genes (50):
- MAP3K1 (mitogen-activated protein kinase kinase kinase 1)
- PIM2 (Pim-2 proto-oncogene, serine/threonine kinase)
- CGGBP1 (CGG triplet repeat binding protein 1)
- SEC14L1 (SEC14 like lipid binding 1)
- LFNG (LFNG O-fucosylpeptide 3-beta-N-acetylglucosaminyltransferase)
- SPOP (speckle type BTB/POZ protein)
- PPP1CC (protein phosphatase 1 catalytic subunit gamma)
- LOC651064
- TUBA4A (tubulin alpha 4a)
- RBL2 (RB transcriptional corepressor like 2)
- LGALS1 (galectin 1)
- LTB (lymphotoxin beta)
- TMEM123 (transmembrane protein 123)
- ARHGAP25 (Rho GTPase activating protein 25)
- ALKBH5 (alkB homolog 5, RNA demethylase)
- PDCD4 (programmed cell death 4)
- FXYD5 (FXYD domain containing ion transport regulator 5)
- THOC7 (THO complex subunit 7)
- PI4KA (phosphatidylinositol 4-kinase alpha)
- PRDX1 (peroxiredoxin 1)
- SRSF5 (serine and arginine rich splicing factor 5)
- RDH11 (retinol dehydrogenase 11)
- XBP1 (X-box binding protein 1)
- HDAC1 (histone deacetylase 1)
- SGK1 (serum/glucocorticoid regulated kinase 1)
- PSMB8 (proteasome 20S subunit beta 8)
- LYSMD2 (LysM domain containing 2)
- CLCN7 (Cl-/H+ antiporter 7)
- ADAP1 (ArfGAP with dual PH domains 1)
- TBC1D10C (TBC1 domain family member 10C)
- CFD (complement factor D)
- PCNP (PEST proteolytic signal containing nuclear protein)
- PRDX5 (peroxiredoxin 5)
- RASGRP2 (RAS guanyl releasing protein 2)
- DDB1 (damage specific DNA binding protein 1)
- VAMP8 (vesicle associated membrane protein 8)
- SUZ12 (SUZ12 polycomb repressive complex 2 subunit)
- ARHGEF6 (Rac/Cdc42 guanine nucleotide exchange factor 6)
- UBL5 (ubiquitin like 5)
- RNASEK (ribonuclease K)
- LOC400948
- MBNL1 (muscleblind like splicing regulator 1)
- SNRNP70 (small nuclear ribonucleoprotein U1 subunit 70)
- PDCD10 (programmed cell death 10)
- STX16 (syntaxin 16)
- ATP6V1G1 (ATPase H+ transporting V1 subunit G1)
- CAPN1 (calpain 1)
- BCKDK (branched chain keto acid dehydrogenase kinase)
- MATR3 (matrin 3)
- SQSTM1 (sequestosome 1)

Module aggregate: A6
